Signature: Lung_Baty10_44genes
Species: Homo sapiens
Database: GeneSigDB
Description: Table 2. Description of the 44 prognostic genes of the metagene associated with survival. The genes were refined using 4 independent data sets bold-faced genes were included in the 13-gene refined metagene
Tissue: Lung
Study organism: Human
Platform: Custom Oligo Array
Source paper: PMID 19833826, Table21

Genes (30):
ACTR10, AP3D1, ARG2, ARPC2, CHCHD2, CLIP1, CSNK1A1, CYB561D2, ELOA, FOXQ1, FTSJ1, HEBP2, INO80, LRRC9, MAT2B, MBTPS1, MMUT, MOSPD3, MRPL44, MUS81, MYO1E, NDUFC1, OPTN, RMI1, RNF103,
SDF2, SLC37A2, SNAP29, VEGFB, ZNG1B
